# GO0019276 udp n acetylgalactosamine metabolic process

Organism: Mus musculus
Source: miEAA, miRWalk GO mature

microRNAs (3):
mmu-miR-17-5p, mmu-miR-223-3p, mmu-miR-24-3p
